Organism: Homo sapiens
Source: ChEA3 tissue library, skin
Content: genes co-expressed with the factor in samples of this tissue

Co-expressed genes (300):
IFIT1P1, EIF5AP3, ATP6V0E1P1, CTD-2613O8.1, SUGT1P2, RPSAP13, BANF1P1, AKIRIN2P1, OPN1MW, NPM1P9, CALML4, ASIC3, GPANK1, AC026271.5, NRG4, MTCO2P19, RP13-210D15.9, ZNF717, RP11-391J13.1, E2F2, MLH3, RP11-277I20.3, CRELD2, ATAD5, IQCB1,
DCAF10, RIOK1, BRCA1, RPL23AP32, MTFR1, RP3-365I19.2, SIRT4, TRIM45, UQCRHP3, RPL23AP39, RP11-397A15.4, AGKP1, RASGRP4, RMI2, HMGB1P14, MLYCD, RP1-73A14.1, CEP97, TATDN2P2, CHAF1A, VEZF1, NEMP2, TAF3, CPT2, MDH1B,
NPIPA5, NFE2L2, AMZ2P1, AP000275.65, STRAP, RUSF1, MROH8, UBE2Q2P1, NPIPB1P, CENPU, SIDT2, MTND2P16, TRNT1, MTUS2, KCNMB3, KRT90P, RNF214, IL15RA, CCDC73, DAB1, PRR5-ARHGAP8, KDM5A, HMGN1P38, RP5-966M1.7, RP11-70F11.2,
CEP295, GRTP1, SLC12A8, USP14, ST13P18, PEAR1, ARHGEF19, PSMF1, RP11-314N13.10, KB-1683C8.1, ZNF876P, RBM4B, RPS11P5, DDX1, KLF3P1, FRMD5, RPL21P41, SAPCD1, RPS15AP10, FAN1, RP11-8P13.1, DDX46, CDADC1, RNGTT, RP11-757C15.4,
RP11-613F7.1, HPS4, ADAMTS3, THRAP3, RP11-706O15.8, STX1B, ACTN4P1, USP43, RP11-287D1.3, RP3-468K18.5, LARP4P, CTD-2224J9.7, DCST2, INIP, MT1M, RP11-397G5.2, RP11-467J12.3, ARL13A, DDX11L5, APC, RPS14P4, WHAMMP2, LRIT3, HNRNPCP8, SMIM35,
HCN3, MARVELD1, ALDH7A1P1, SMIM10L1, PHIP, POP4, LHFPL6, DHRSX, RP11-1166P10.7, HSD17B7P1, POU5F1P5, SLC2A8, PDIA5, DNAJC30, ATP5PDP2, TIGD7, CEP164, PPP1R12BP1, TEKT3, POLD3, RP11-404E12.1, TM4SF19, RPS20P1, PRR13P5, KIF3B,
HMGN1P10, RPL32P34, PHLDB3, PHKB, RP3-340B19.2, AC002543.2, ADGRA3, ANKRD26, LYRM9, RPL7L1, DNAJC15, TTLL10, CTD-2583A14.11, RFXANK, DDX20, HOXD10, RPS18P6, RBM20, TAFAZZIN, NSRP1, MPPE1, WDR93, DNAJB13, SANBR, ABHD14A,
MEPE, DYNLT2B, IGBP1P1, GTPBP3, RP11-234N17.1, BBS10, PJA1, DOP1A, RP11-341D18.2, RAB40AL, TRIM60, DNA2, DDX11L2, ANKRD36C, RP11-771F20.1, E2F3P2, RPS11P6, TTC17, LILRB1, CRNKL1, RP11-458I7.1, RDH14, RP11-578F21.1, AC013429.4, CDC45,
MTCYBP22, FNBP1P1, LL0XNC01-116E7.5, ZNF793, KIN, MRFAP1, RP11-42D20.1, RP11-33A14.3, NFKBID, RPL17P40, HMGA1P2, RP11-174O3.3, LSM6P2, ZSWIM9, GTF2IRD2, NPM1P17, HNRNPF, RP11-347C12.1, LTV1, SLC33A1, RP11-851M3.1, ZNF180, SLFN12, GATD1, COMMD7,
TRMT1L, DNAJC18, NUP37, ZSCAN5DP, PCDHGA1, HDHD3, HS6ST1P1, NUP98, MTND1P11, CICP12, ATP6V1H, PEX13, CPNE5, OOEP, RAB6C-AS1, EIF3B, ITSN2, FRG1EP, RPL26P31, STRIP2, ZNF730, DDX11L10, TRIM77BP, NDUFA3P3, IL18BP,
UBFD1, CD200R1L, RP13-36G14.3, C2orf15, NPIPA1, FHIT, RP11-512F24.1, CTSW, KEL, FAM153CP, RNF123, AP3M1, RP11-343C2.10, ALDH7A1, SAE1, RBM26, TM4SF20, RP11-531F16.3, UBE2Q2P16, MCM8, MICU2, ZNF706, BAZ1A, ZC3H10, EBAG9,
AC244489.1, SPG11, RP5-864K19.6, ABCC3, RRM2, ZNF544, CGRRF1, ATP6V1E1P1, GORASP2, ETF1, PALM3, TAF1C, BCL2L13, SLC25A5P3, SNRPB2, RMI1, EIF5AP2, DDX11L1, HELLS, NPIPA8, ENY2, CCDC150, SLC9A7, RP3-477M7.5, POLR2H

Transcription factor: ZFP69 (ZFP69 zinc finger protein)
